Organism: Homo sapiens
Source: Enrichr library DepMap WG CRISPR Screens Sanger CellLines 2019
Set type: genes whose CRISPR knockout reduces the fitness of a cancer cell line
Resource: https://depmap.org/

Genes (717):
AASDHPPT, ACAP2, ACIN1, ACSL4, ACTB, ACTR1A, ACTR3, ACTR8, ADAT2, ADAT3, ADCK2, ADRM1, AGAP6, AIFM1, AIRIM, AKR1C4, ALG13, ALKBH3, ALOX5, AMBRA1, AMY2A, ANAPC15, ANKRD65, ANLN, ANO3,
AP1G1, AP1S2, APIP, APPL2, ARFGEF1, ARHGAP11A, ARHGEF38, ARMC5, ARPC2, ATAD5, ATL2, ATOSA, ATP5F1C, ATP5PD, AVIL, BAG4, BARD1, BAZ1B, BDP1, BHLHE22, BLOC1S6, BMI1, BMPR1A, BNIP3, BPTF,
BRAP, BRAT1, BRCA2, BRI3BP, BRPF1, BTAF1, BTBD10, BTF3, BUD13, C19orf53, C1D, C1QBP, C2orf76, C9orf78, CARS2, CBX3, CCAR1, CCDC107, CCDC12, CCDC174, CCDC43, CCDC6, CCDC82, CCDC86, CCDC9,
CCER1, CCNL1, CCNT2, CCNYL1, CCZ1B, CD3D, CD48, CDAN1, CDCA5, CDIN1, CDIPT, CDK12, CDK17, CDK2, CDK4, CDS2, CEACAM6, CELSR2, CENPH, CENPT, CEP192, CFDP1, CHCHD3, CHD4, CHORDC1,
CIAO2A, CKS2, CLDND2, CMTR1, CNOT2, COPS3, COX19, COX20, COX6A1, COXFA4, CPAP, CPSF4, CRIPTO, CRLS1, CSTA, CSTF1, CT83, CTAG1B, CTC1, CTDNEP1, CTNNBIP1, CTU1, CTU2, CUL1, CUL2,
CWC25, CWF19L2, CXXC1, CYCS, CYP27B1, CYP39A1, CYP3A43, DAXX, DCLK2, DCLRE1B, DCTN1, DDRGK1, DDX1, DDX11, DDX51, DDX55, DEFB129, DGCR6, DHPS, DHX33, DIS3, DNAAF10, DNAJA1, DNAJC11, DNAJC30,
DNAJC9, DNAL4, DNLZ, DOHH, DOLPP1, DPAGT1, DRD5, DROSHA, DSG4, DUSP12, E4F1, EEF1G, EEF2KMT, EEFSEC, EFHD2, EFR3A, EHMT2, EIF1AY, EIF2B1, EIF3K, EIF3L, EIF4B, EIF4G1, ELP2, ELP5,
ELP6, ENDOG, ENHO, ENO1, EOLA1, ERCC6-PGBD3, ERI1, ESCO2, ETFRF1, EXOC1, EXOC4, EXOSC10, EXT2, F8A3, FAAP24, FAHD2B, FAM133B, FAM167A, FAM25A, FAM50A, FAM86C1P, FAM91A1, FBXO42, FDXR, FIS1,
FNBP4, FNTB, FOXK1, FTSJ3, FUNDC1, FXN, GABPB1, GAPDH, GAR1, GCN1, GCSH, GFER, GLE1, GLMN, GLRX3, GMNN, GNAQ, GNB1L, GOLT1B, GON4L, GOT2, GPATCH1, GPI, GPX4, GSTA5,
GTF2H2, GTF2H3, GTF2H4, GTF3C3, GTF3C4, GTF3C5, H2AB1, H2AB3, H2AC11, H2AC12, H2AC25, H2AC7, H2AZ1, H2BC17, H2BC18, H2BC21, H2BC5, H3C1, H3C2, H4C2, HAL, HAPSTR1, HBE1, HBS1L, HEATR3,
HEPN1, HIBCH, HIGD1A, HK2, HMGA2, HMGB3, HMGN2, HNRNPA1L2, HNRNPM, HSCB, HSF1, HSP90AB1, HSP90B1, HSPA13, HSPD1, HSPE1-MOB4, HUWE1, HYOU1, IDI1, IER3IP1, IFNL2, IFTAP, IGF1R, IMMT, ING3,
INO80B, INS, INSL4, INTS10, INTS5, IPO7, IPO9, IRS2, ISY1-RAB43, ITGAV, KANSL1, KAT5, KAT6A, KCNH5, KCNJ9, KDM1A, KDM2A, KDM8, KDSR, KIFBP, KLRC2, KRT1, KRT76, KRT8, KRT81,
KRT86, KRTAP12-4, KRTAP19-6, KRTAP4-6, KRTAP5-3, KRTAP5-8, LAGE3, LARP1, LARP4, LCE2B, LCE5A, LDHAL6B, LENG8, LGI1, LIG1, LILRA6, LIMS1, LMO7DN, LSM10, LSM12, LSM14A, LTA4H, MAGEA12, MAGEA9B, MAGED4,
MAP1LC3B, MAPK1, MATR3, MBTD1, MCMBP, MDGA2, MDH2, MDM2, MED26, MED29, MED8, METAP1, METAP2, METTL15, METTL3, MIMS1, MIS18A, MIS18BP1, MLST8, MMS19, MNAT1, MOB4, MOCS3, MPHOSPH6, MPHOSPH8,
MPZL3, MRE11, MRGBP, MRPL17, MRPL27, MRPL37, MRPL39, MRPL43, MRPL45, MRPL48, MRPS12, MSTO1, MTAP, MTERF2, MTFMT, MTIF2, MYH9, MYL12A, MYO1G, NAA25, NAA30, NAA38, NACA, NACA2, NAE1,
NAF1, NASP, NBAS, NCOA4, NDC1, NDOR1, NDUFA8, NDUFAB1, NDUFB6, NELFA, NELFE, NFYA, NFYB, NIPBL, NIT2, NKAPD1, NOC3L, NOC4L, NOL11, NOLC1, NOP2, NOP53, NOP9, NR2C2AP, NRAS,
NSMCE1, NSMCE2, NSMCE3, NSMCE4A, NT5DC1, NUCB2, NUDCD3, NUMA1, NUP35, NUP58, NXF1, ODR4, OIP5, OLA1, ORC2, ORC3, ORC5, OSBP, OSTC, OXA1L, PAF1, PAIP1, PAPOLA, PAPPA, PARN,
PARP11, PAXBP1, PCDHGA1, PCNP, PDCL3, PDPR, PDSS1, PEAR1, PELO, PFDN1, PFDN5, PFN1, PGAM1, PGK1, PHGR1, PHLDA2, PI4KA, PIGC, PIK3CA, PIM1, PITRM1, PLA2G10, PLA2G7, PNISR, PNKP,
POLR1D, POLR1E, POLR1G, POLR3D, POLRMT, POT1, POTEG, PPA2, PPIE, PPP1CA, PPP2R3C, PPRC1, PRAC1, PRCC, PRDM10, PRDM16, PRDX2, PRDX3, PREPL, PRKRA, PRKRIP1, PRP4K, PSG4, PSMD8, PSMF1,
PSMG1, PSMG2, PSTK, PTBP1, PTK2, PTMA, PTMS, PTP4A1, PTP4A2, PTPMT1, PTTG2, R3HDM1, RAB28, RAD50, RANBP2, RANBP3, RBM28, RBM4, RBM48, RBM7, RCN1, RDM1, REM1, RFC1, RGPD2,
RGS13, RIF1, RMI1, RNF103-CHMP3, RNF212B, RNF4, RNF40, RNF8, RPAIN, RPL10, RPL36AL, RPN1, RPN2, RPP25L, RPRD1B, RPS19BP1, RRAGA, RRP36, RTCB, RTEL1, RTRAF, RTTN, SART1, SASS6, SCARB2,
SCGB1C1, SCYL1, SEC11A, SEC16A, SEC61B, SEC63, SELENOW, SEPSECS, SERBP1, SFSWAP, SFTA2, SGO2, SHOC2, SHQ1, SIGLEC11, SKA3, SKP2, SLC25A38, SLC25A41, SLC25A5, SLC41A2, SLIT2, SLX4, SMG7, SNAPIN,
SNIP1, SNRNP48, SNRPA, SNRPC, SOFU1, SPCS1, SPEF2, SPG21, SPRR1B, SPRR2G, SRF, SRP14, SRP72, SRPRB, SRSF6, STIL, STK3, STT3A, STX5, SUB1, SUGT1, SUPT4H1, SVBP, TADA2A, TAF11,
TAF13, TAF1D, TAF2, TAF3, TAF4, TAF5, TAF8, TAFAZZIN, TAMM41, TBCC, TBCE, TCEAL3, TEFM, TELO2, TEX19, TFAM, THAP11, THAP12, THG1L, TIGD4, TIMCC, TIMM22, TIMM23, TIMM29, TIMM50,
TLN1, TMEM119, TMEM167A, TMEM184C, TMEM236, TMEM242, TNNC2, TNP1, TOMM20, TOR1AIP2, TPI1, TPRKB, TRA2A, TRAIP, TRIM37, TRIP13, TRMT6, TRMT61A, TSC22D2, TSEN15, TSEN2, TSEN34, TSEN54, TSPAN31, TTC39B,
TTC4, TTF1, TUBB2B, TUBG2, UBA3, UBA5, UBE2D4, UBE2F, UBE2S, UBE3B, UBR5, UFC1, UFL1, UFM1, UFSP2, UGT2B15, UPK3BL1, UQCRH, URM1, USP15, USP17L10, USP36, USP7, USP9X, UTP3,
VBP1, VCX2, VDAC2, VEZT, VHL, VPS13D, VPS35, VPS41, VPS72, VRK1, WAC, WAPL, WBP1, WDR4, WDR46, WDR55, WDR73, WDR74, WDR83, WNK1, WWTR1, XPOT, XRCC2, YARS2, YEATS2,
YEATS4, YIPF5, YME1L1, YPEL5, YWHAZ, YY1, ZC3H13, ZC3H18, ZC3H3, ZCRB1, ZFC3H1, ZMAT2, ZMAT5, ZNF143, ZNF181, ZNF227, ZNF236, ZNF273, ZNF285, ZNF320, ZNF431, ZNF44, ZNF468, ZNF479, ZNF486,
ZNF501, ZNF559, ZNF574, ZNF578, ZNF593, ZNF605, ZNF614, ZNF780A, ZNF85, ZNF98, ZNHIT1, ZNHIT3, ZNHIT6, ZNRD2, ZSCAN10, ZW10, ZZZ3

Gene set: SJSA-1
